Organism: Homo sapiens
Source: Enrichr library Descartes Cell Types and Tissue 2021
Set type: marker genes of a cell type
Resource: https://descartes.brotmanbaty.org/bbi/human-gene-expression-during-development/

Genes (25):
- CHRM5 (cholinergic receptor muscarinic 5)
- RPGRIP1 (RPGR interacting protein 1)
- DYNC1I1 (dynein cytoplasmic 1 intermediate chain 1)
- HTR5A-AS1 (HTR5A antisense RNA 1)
- RSPO2 (R-spondin 2)
- QRFPR (pyroglutamylated RFamide peptide receptor)
- CDH9 (cadherin 9)
- CHST9 (carbohydrate sulfotransferase 9)
- FBXL21P (F-box and leucine rich repeat protein 21, pseudogene)
- EOMES (eomesodermin)
- LECT2 (leukocyte cell derived chemotaxin 2)
- RPH3A (rabphilin 3A)
- COL13A1 (collagen type XIII alpha 1 chain)
- OTX2-AS1 (OTX2 antisense RNA 1)
- TPBG (trophoblast glycoprotein)
- LMX1A (LIM homeobox transcription factor 1 alpha)
- OTX2 (orthodenticle homeobox 2)
- PCARE (photoreceptor cilium actin regulator)
- RPS3P6 (ribosomal protein S3 pseudogene 6)
- TMEM237 (transmembrane protein 237)
- HTR5A (5-hydroxytryptamine receptor 5A)
- SLC27A6 (solute carrier family 27 member 6)
- CNGB1 (cyclic nucleotide gated channel subunit beta 1)
- ARSJ (arylsulfatase family member J)
- MID1 (midline 1)

Set: Unipolar brush cells in Cerebellum
